epipharyngeal sclerite
Drosophila melanogaster, FlyBase phenotype annotations (phenotypic class, or the anatomical structure affected)

Unpaired sclerite to which the median tooth (labrum) posteriorly merges, and bears the cuticular pores of the labral sense organ.

Identifier: FBbt:00001848
Synonyms: epistomal sclerite
Parent terms: is a cuticular specialization; is a anterior ectoderm derivative; is a ventral ectoderm derivative; part of cephalopharyngeal skeleton

Genes whose perturbation gives this phenotype (5):
- Btk (Bruton tyrosine kinase): Btk<k00206> PMID:9660965; Btk<k05610> PMID:9660965
- EcR (Ecdysone receptor): EcR<318> PMID:9310327
- exd (extradenticle): exd<1> PMID:9832527
- hbn (homeobrain): hbn<15227> (absent, embryonic stage) PMID:33993980
- spen (split ends): spen<poc361> PMID:10556062
